Organism: Homo sapiens
Source: DisGeNET, all sources
Class: Disease or Syndrome

Score 0.3 or more (2):
SLC29A3 KCNK4

Score 0.1 to 0.3 (75):
SURF1, ABCC9, KMT2A, SLC25A24, ARID1B, BCS1L, BLM, CTSC, COX10, COX15, CPOX, ECHS1, GATA1, GLB1, HNRNPK, IDS, INSR, KCNJ11, LTBP3, MAN2B1, NAGLU, NDUFA2, COXFA4, NDUFA9, NDUFA10,
NDUFB8, NDUFS1, NDUFS2, NDUFS3, NDUFV1, NDUFS4, NDUFS8, NDUFV2, PDHA1, SDHA, SMARCA4, SMARCB1, SMO, SOX11, TP53, UROS, USP9X, ARID1A, GNA14, TMEM94, SCO2, HUWE1, TRAIP, TLK2, PUF60,
RAB18, ABCA5, NDUFAF3, SETBP1, NDUFA13, TACO1, LIPT1, RNF125, FOXRED1, NDUFA12, IRF2BPL, NDUFAF5, SRD5A3, SLC19A3, NDUFAF2, COG7, NUS1, TWIST2, MTFMT, GJB4, VPS37A, NDUFAF6, ASXL1, NDUFS7, PET100

Score below 0.1, mostly text-mined (15):
- TRPS1 (transcriptional repressor GATA binding 1)
- ACACA (acetyl-CoA carboxylase alpha)
- CYP21A2 (cytochrome P450 family 21 subfamily A member 2)
- EGFR (epidermal growth factor receptor)
- PTGDS (prostaglandin D2 synthase)
- SOX9 (SRY-box transcription factor 9)
- ABCC8 (ATP binding cassette subfamily C member 8)
- TCF12 (transcription factor 12)
- VEGFA (vascular endothelial growth factor A)
- MED23 (mediator complex subunit 23)
- BMS1 (BMS1 ribosome biogenesis factor)
- CASP14 (caspase 14)
- HPGDS (hematopoietic prostaglandin D synthase)
- SFXN1 (sideroflexin 1)
- ARID2 (AT-rich interaction domain 2)

Disease: Hypertrichosis
UMLS: C0020555
